Organism: Homo sapiens
Source: ChEA3 tissue library, circulatory
Content: genes co-expressed with the factor in samples of this tissue

Co-expressed genes (300):
R3HCC1L, ZNF420, CSPP1, ZNF143, ZRANB3, NPHP1, TOGARAM1, TRAF6, SCAPER, RP11-332O19.2, ZNF277, GPR141, CRBN, ZNF304, ZNF585A, PTPN7, DPP10, IQCH, GPX2, CCT6A3P, RP1-217P22.2, ZBTB35, ANKAR, ZNF181, TMF1,
ZNF23, TMEM161B, DMBT1L1, ZNF701, CEP162, EPC2, KCTD18, SLC15A2, ITIH1, ZNF81, RP11-77O7.1, STX17, ALG11, GFI1B, CLHC1, RP11-255H23.2, COG3, CYLD, AL360294.1, GCC2, MIER1, CWF19L2, RP11-294O2.1, ZCCHC4, ZNF197,
CATSPERB, ZNF225, ADAD2, ANGPT4, ZNF257, TRAPPC6B, RPS2P45, TMCO2, WDR48, GUSBP2, LARP1B, RALGAPA1, FNBP4, IARS2P1, IGHVII-28-2, ANKRD44, SLC38A9, ZNF564, TMPRSS11BNL, GTF2H1, ZNF417, AASDH, MIA2, IQANK1, CPN2,
FLACC1, TGS1, ZIM3, WNT9B, PCID2, PAXBP1, DUSP16, UGT2B15, SMIM18, ZNF525, CEBPZ, ZMAT1, DYNC2LI1, TRIM4, THUMPD2, SPAG16, APOC4, DZIP3, ANKUB1, CATIP, RSBN1L, FAM133B, SIAH1, CYP20A1, STAP1,
CRYZL1, COX6B2, SETD2, ACADSB, RELCH, TESPA1, TYW3, PWWP2A, TM2D3, TRMT10B, KRIT1, FBXO8, CTD-2542C24.2, ZNF160, ZNF274, DET1, RPSAP74, RNMT, YAF2, IQCB1, ADAMTS7P4, RP11-805L22.2, QRSL1P3, KRT18P59, DOCK2,
MSS51, RPL9P2, IGDCC3, GTF2H2, CDC40, OFD1, UBR1, HTR3B, RP11-310N16.1, USP16, COX7CP1, GRM4, PROX2, AGBL1, USP47, CCNT2, VTI1A, TRNT1, KIZ, RP11-402K9.1, PARG, ARIH2OS, SERTAD4BP, ZNF519, SAMD8,
DDO, RPL12P10, HRK, SUCLG2P4, PLGLB1, RP11-390M11.1, XX-CR54.1, PTH2R, ENPP3, SEPTIN1, RP11-64D22.1, CEP135, CEP350, LRRC37A5P, GPHRB, KLK2, RPL36AP41, SIRPB3P, CTD-2349P21.1, ZNF555, CHD2, XKR9, MYO1G, RP11-551L14.4, GFAP,
IMMP1LP2, PEX1, CASP16P, DAPL1, SLCO1A2, RBM39, KIAA0586, BOD1L1, SLTM, PHF11, THUMPD3, FAM110C, NPM1P42, OTUD7A, KCNMB3, RPS12P23, ZRANB1, RP1-22N22.1, ZNF615, BARD1, HNRNPA1P68, BTBD8, ZFR2, DDX18, SCAF8,
FGFR1OP2, SUGT1P3, SLC13A4, RP11-550C4.4, SECISBP2, PTCD3, ZNF776, RP11-526D8.11, PDXDC2P, ZNF136, ENPP7P8, ATP5MGL, ZNF283, ZNF644, ADAM3A, FCRL3, ZNF429, AL138479.3, TLK2, NAP1L6P, GLRA3, GOLGB1, SLFN14, OR7A17, NPM1P22,
EEF1B2P1, NPAP1P3, ZNF616, PPIL4, RPL23AP58, RPL36AP40, STXBP3, NOL8, RP11-162A23.5, HSP90AB7P, WHAMMP3, REV1, ELAVL2, ASIC4, RP4-777O23.3, DENND1C, ZNF141, AMY1A, ZDHHC4P1, XRN1, MFSD8, BRAF, THOC2, ZDBF2, RP11-490K7.4,
WAPL, POC5, UBE2L4, ZNF681, AC017081.1, AC017081.3, OGA, CD7, TSGA13, ZNF14, EPC1, TADA2A, CCT4P2, TRIM52, AC107081.1, DENND1B, RPS15P5, TMEM220, PROM2, CCDC93, CHMP1B2P, ZNF331, KRCC1, RBAK, RP11-531F16.3,
TUT4, PCDHB9, RP11-290D2.5, AHI1, MIER3, BCLAF3, CHUK, DUSP11, PPHLN1, CCDC77, RP11-466F5.6, C3orf49, ABCA17P, SHOC2, RP11-262D11.2, HMGN2P46, RP11-548H18.2, CENATAC, STK17B, RP4-612B18.1, ANKRD36, VPS36, RP11-701I24.1, ARHGAP30, LYPLAL1

Transcription factor: ZNF461 (zinc finger protein 461)
